Organism: Homo sapiens
Source: Enrichr library DisGeNET
Set type: genes associated with a disease
Resource: https://www.disgenet.org

Genes (12):
- UNC80 (unc-80 subunit of NALCN channel complex)
- NALCN (sodium leak channel, non-selective)
- STAC3 (SH3 and cysteine rich domain 3)
- MTM1 (myotubularin 1)
- GBE1 (1,4-alpha-glucan branching enzyme 1)
- TMEM70 (transmembrane protein 70)
- HSD17B4 (hydroxysteroid 17-beta dehydrogenase 4)
- PURA (purine rich element binding protein A)
- RPS19 (ribosomal protein S19)
- SLC16A2 (solute carrier family 16 member 2)
- ACTA1 (actin alpha 1, skeletal muscle)
- RYR1 (ryanodine receptor 1)

Gene list: Floppy infant syndrome
